Organism: Homo sapiens
Source: CellMarker 2.0
Tissue: Liver
Condition: Hepatocellular Carcinoma

Marker genes (5):
- TNFRSF18 (TNF receptor superfamily member 18): review (PMID 35304295)
- CTLA4 (cytotoxic T-lymphocyte associated protein 4): review (PMID 35304295)
- TNFRSF4 (TNF receptor superfamily member 4): review (PMID 35304295)
- CXCL13 (C-X-C motif chemokine ligand 13): review (PMID 35304295)
- DUSP4 (dual specificity phosphatase 4): review (PMID 35304295)

Cell type: Exhausted double-positive T cell, Liver, Hepatocellular Carcinoma
Papers: Understanding initiation and progression of hepatocellular carcinoma through single cell sequencing. Biochimica et biophysica acta. Reviews on cancer 2022 (PMID 35304295)
